regulation of myeloid cell apoptotic process
Rattus norvegicus, Gene Ontology annotations

Any process that modulates the frequency, rate, or extent of myeloid cell apoptotic process.

Identifier: GO:0033032
Parent terms: is a regulation of apoptotic process
Regulates: regulates myeloid cell apoptotic process
Child terms with annotated genes: regulation of mast cell apoptotic process (5); regulation of neutrophil apoptotic process (10); negative regulation of myeloid cell apoptotic process (20); positive regulation of myeloid cell apoptotic process (11); regulation of erythrocyte apoptotic process (1); regulation of macrophage apoptotic process (10)
Aspect: biological process
Evidence codes: ISO sequence orthology

Genes annotated directly (2):
- Pten (phosphatase and tensin homolog): acts upstream of or within, ISO
- Thra (thyroid hormone receptor alpha): acts upstream of or within, ISO

Further genes annotated to more specific terms (33):
Kitlg, Pik3cb, Sirt1, Stat5a, Ghsr, Apoh, Maea, Selenos, Ccl5, Ccr5, Cd44, Fcgr2b, Fcar, St6gal1, Nod2, Il3, Cxcr2, Il18, Hcar2, Adipoq, Adam17, Hmgb1, Clec5a, Cdkn2a, Anxa1,
Slc7a11, Mirlet7b, Bcl2, Mef2c, Epo, Mif, Fcer1g, Pik3cd
